snRNA metabolic process
Homo sapiens, Harmonizome dataset GO Biological Process Annotations 2023

The chemical reactions and pathways involving snRNA, small nuclear RNA, any of various low-molecular-mass RNA molecules found in the eukaryotic nucleus as components of the small nuclear ribonucleoprotein. (Gene Ontology, GO_0016073)

Link: http://amigo.geneontology.org/amigo/term/GO_0016073
Set type: biological process
Association: gene-biological process associations from curated gene annotations
Measurement: association by literature curation

Genes (22):
INTS1, INTS10, INTS11, INTS12, INTS13, INTS14, INTS2, INTS3, INTS4, INTS5, INTS6, INTS7, INTS8, INTS9, MEPCE, MTREX, RBM7, RPAP2, SNAPC3, TUT1, USPL1, ZCCHC8
